# abnormal protein localization to medial cortex during vegetative growth

Organism: Schizosaccharomyces pombe
Source: PomBase single-locus phenotype annotations

A cell phenotype in which the localization of a protein to the medial cortex is abnormal in the vegetative growth phase of the life cycle.

Genes whose perturbation gives this phenotype (4):
- cdc12 (cytokinetic formin Cdc12): cdc12-112 (amino_acid_mutation, Not assayed or wild type, microscopy) PMID:18256290
- cdc4 (myosin II light chain cdc4): cdc4delta (deletion, microscopy) PMID:21376595
- rng2 (IQ motif containing GTPase activating protein): rng2-M1 (amino_acid_mutation, microscopy) PMID:21376595
- tea4 (tip elongation aberrant protein Tea4): cdr2-tea4N (fusion_or_chimera, Not assayed or wild type, microscopy) PMID:24554432

Further genes annotated to more specific terms (35):
- bgs1 (primary septum and spore wall linear 1,3-beta-glucan synthase catalytic subunit Bgs1)
- cdc11 (SIN component scaffold protein cdc11)
- cdc14 (SIN component Cdc14)
- cdc15 (F-BAR domain protein Cdc15)
- cdc2 (cyclin-dependent protein kinase Cdk1/Cdc2)
- cdc3 (profilin)
- cdc7 (serine/threonine protein kinase SIN pathway Cdc7)
- cdc8 (tropomyosin)
- cdr2 (serine/threonine protein kinase Cdr2)
- gef2 (RhoGEF Gef2)
- gef3 (RhoGEF for Cdc42/Rho3/Rho4 (Gef3))
- mid1 (anillin-related medial ring protein Mid1)
- mid2 (septin ring organizing protein)
- mor2 (morphogenesis protein Mor2)
- mto2 (gamma tubulin complex linker Mto2)
- myo2 (myosin II heavy chain myo2)
- nak1 (PAK-like kinase Nak1)
- nda3 (beta-1 tubulin)
- orb6 (serine/threonine protein kinase Orb6)
- plo1 (Polo kinase Plo1)
- pmo25 (mo25 family protein Pmo25)
- pom1 (DYRK family cell polarity protein kinase Pom1)
- rho1 (Rho family GTPase Rho1)
- rho4 (Rho family GTPase Rho4)
- scd1 (RhoGEF Scd1)
- sid1 (PAK-like GC kinase Sid1)
- sid2 (serine/threonine protein kinase (NDR family) Sid2)
- sid4 (SIN component scaffold protein Sid4)
- spg1 (GTPase Spg1)
- spn1 (septin Spn1)
- spn3 (mitotic septin Spn3)
- spn4 (septin Spn4)
- spo20 (phosphatidylinositol/phosphatidylcholine transfer protein Spo20)
- tea1 (cell end marker Tea1)
- ypt3 (Rab11 family GTPase Ypt3)

Identifier: FYPO:0000731
Synonyms: abnormal protein localisation to medial cortex during vegetative growth; abnormal protein localization to medial ring during vegetative growth
Parent terms: is a abnormal protein localization during vegetative growth; is a abnormal protein localization to medial cortex
Child terms with annotated genes: increased protein localization to medial cortex during vegetative growth (4); abolished protein localization to medial cortex during vegetative growth (24); decreased protein localization to medial cortex during vegetative growth (15); premature protein localization to medial cortex during vegetative growth (4); abnormal protein localization to medial cortex, with protein distributed in cell cortex, during vegetative growth (7)
